16740760-TableS2a
Homo sapiens, Harmonizome dataset GeneSigDB Published Gene Signatures

Study: PMID:16740760
Link: http://genesigdb.org/genesigdb/signaturedetail.jsp?signatureId=16740760-TableS2a
Set type: PubMedID
Association: gene-PubMedID associations by PubMedID of publication reporting gene signature
Measurement: association by data aggregation

Genes (282):
ABL2, ABRAXAS2, ACBD5, ACTR6, ADSS2, AGPS, AKT1, AKT2, ALG13, AOC2, ARF1, ARFGAP2, ARID1A, ARPC4-TTLL3, ASB8, ASXL2, ATF7IP, ATG5, ATP11B, ATP8B1, AZI2, B4GALT6, BCL2L11, BICD2, C2orf68,
CAMK1D, CBFA2T2, CCAR2, CCZ1B, CD44, CD53, CDADC1, CELF2, CENATAC, CERT1, CHST2, CITED2, CPNE3, CSNK1A1, CSTF2T, CTDSP2, CTSC, CYB561D1, DCUN1D1, DGKA, DNAJB14, DNAJC7, DPF2, EDEM3, EDF1,
EEIG1, EFHC1, EIF4G1, EIF5B, ELF1, ELL, ENGASE, ENO1, ENPP4, EPC1, ERAP1, ERGIC2, FAM120A, FAR1, FAU, FCMR, FCRL2, FLNA, FMNL1, FNIP1, FOLR1, FOXN2, FRMD4B, FXR1, GARRE1,
GART, GAS7, GATD3, GBE1, GCLM, GFOD3P, GGA2, GLIPR1, GLUD1, GLUD2, GLYR1, GNAS, GNB1, GPBP1, GRIPAP1, GSDMD, HERC2P9, HMGN4, HSP90AA1, HSP90B1, HSPA13, HYPK, IER3IP1, IFNAR2, IFNGR1,
IGFBP7, IKZF1, IL24, IMPACT, INO80D, INPP5A, IQGAP1, ITPKB, KBTBD6, KLHL6, KLHL9, KPNA6, LILRA2, LIN7C, LNPK, LRRFIP1, MAGT1, MALAT1, MAN2A1, MAP3K2, MARS1, MASP2, MBNL1, MDM4, MEX3C,
MLXIP, MOB1A, MOSMO, MPRIP, MPZL1, MR1, MRPS10, MTCH1, NBEAL1, NBN, NBPF20, NDUFS1, NFATC1, NISCH, NOSIP, NRIP1, NSD3, NXT2, OFD1, OGA, PCMTD1, PDAP1, PDCD4, PDIA3, PHF1,
PHF20, PITPNC1, PLSCR1, PML, PPP2R5C, PPTC7, PRNP, PRPF3, PSME4, PTP4A2, PTPN22, PUM1, RAB10, RAB27A, RAD21, RAD23B, RAD50, RASEF, RBM33, RBM4, RBMS1, RING1, RIOK3, RNH1, RO60,
RPL10A, RPL13, RPL13A, RPL14, RPL3, RPL38, RPL4, RPLP2, RPS10, RPS15, RPS17, RPS18, RPS3, RPS4X, RPS6KA5, RSF1, SAFB, SAMD4B, SART1, SATB1, SCAMP1, SCAP, SCARB2, SCP2, SELENOH,
SEPTIN2, SEPTIN6, SERINC3, SIK3, SIN3A, SLC25A40, SMARCC2, SMC3, SNORA70, SNORA7A, SNORD22, SNORD34, SNORD68, SNRNP200, SNX16, SP110, SPI1, SRSF4, SRSF6, SSU72, ST3GAL1, STK4, STRN, STRN3, SUZ12,
TAF15, TAGAP, TAPBP, TEFM, TENT4A, THAP6, TIPRL, TM9SF4, TMC8, TMED5, TMED7, TMEM107, TMEM268, TMEM33, TMEM63A, TMOD3, TMPO, TMX1, TNFAIP2, TNKS, TNKS2, TNNI3K, TOX4, TPM4, TRAF7,
TRIM38, TRIM56, TSPAN31, TTC33, TTF1, TUG1, UBE2W, USP1, USP36, USP42, USP7, VTA1, WDR33, WDR41, WIPF2, WIPI2, YEATS4, ZC3H7A, ZDHHC5, ZER1, ZFAND3, ZNF148, ZNF253, ZNF274, ZNF398,
ZNF493, ZNF562, ZNF638, ZNF641, ZNF791, ZNF875, ZYG11B
